# GOBP_TRANS_SYNAPTIC_SIGNALING_BY_TRANS_SYNAPTIC_COMPLEX

Organism: Homo sapiens
Source: MSigDB 2026.2.Hs, GO biological process

trans-synaptic signaling by trans-synaptic complex

Members (16):
TENM2, FARP1, CADM1, GRID1, CBLN1, IL1RAP, NRXN1, CBLN2, CBLN4, DAG1, PTPRD, CBLN3, GRID2, IL1RAPL1, EFNB3, NRXN3

Exact source: GO:0099545
